Compound: 3-Indazolinone, 2-phenyl-
Species: Homo sapiens
Database: DSigDB
Evidence: PubChem bioassay activity

Targets (1):
- MPI (mannose phosphate isomerase): IC50_Mean 44.9 uM
